Organism: Rattus norvegicus
Source: Reactome, Enrichment Map gene sets
Note: members projected from human orthologs

Genes (147):
Des Fkbp1b Akap9 Atp1b3 Atp1b2 Kcnk7 Corin Myl2 Cacng7 Gucy1b1 Kcnk9 Myl12a Kcnk5 Ryr2 Myl9 Mybpc3 Camk2d Myl7 Tmod4 Kcnk13 Itgb5 Tmod3 Tnnc1 Pln Myl1
Kcnk4 Kcnq1 Actn2 Slc8a1 Myl6 Atp1a3 Myl4 Kcnd2 Vcl Npr2 Kcnip3 Sorbs3 Itpr2 Ryr1 Pak1 Kcnj2 Mylk Myl11 Vim Myh3 Cacnb1 Cacna1c Tnnc2 Kcnd3 Myl12b
Kcnk6 Pxn Clic2 Kcnk1 Myl3 Camk2g Tln1 Actn3 Kcnj11 Kcnh2 Myl10 Ahcyl1 Tmod2 Slc8a3 Npr1 Fxyd6 Gucy1b2 Nppc Atp2a3 Stim1 Kcnk10 Fxyd7 Trdn Sri Atp1a1
Abcc9 Tnni3 Dmpk Kcnk2 Camk2a Cacng4 Tmod1 Kcnip4 Slc8a2 Kcnk12 Tpm2 Kcna5 Tnnt3 Prkaca Asph Kcnj12 Kcnip2 Pde5a Tpm1 Myh6 Atp2a2 Fxyd2 Atp2a1 Atp1a4 Atp2b2
Atp2b3 Kcne5 Nos1 Kcne2 Atp1a2 Kcne4 Fxyd1 Pak2 Tcap Kcnk15 Kcnd1 Cacng8 Itpr3 Atp1b1 Cacna2d2 Neb Nppa Fxyd4 Gucy1a1 Mybpc2 Kcnj4 Lmod1 Calm3 Tnni1 Tnnt2
Itpr1 Kcnip1 Gucy1a2 Kcnk18 Camk2b Ces1d Tnnt1 Kcnk16 Mme Cacnb2 Kcnj14 Cald1 Kcne3 Fxyd3 Atp2b4 Atp2b1 Itga1 Dmd Cacng6 Tnni2 Tpm4 Trpc1

Pathway: Muscle contraction
Identifier: 10184359
